Organism: Homo sapiens
Source: UniBind robust binding sites (part 5 of 6)
Method: ChIP-seq peaks with a well-placed motif match, within 1000 bases of a transcription start site; from most of the collection's experiments

Genes with a site, most supported first, continued:
LOC124906145, IFT70B, ENSG00000237655, IFT70A, PDE11A, RBM45, PRKRA, PJVK, FKBP7, PLEKHA3, CCDC141, SESTD1, UBE2E3, MIR4437, ENSG00000289389, ITGA4, ITPRID2, ENSG00000260742, PDE1A, NCKAP1, NUP35, ZC3H15, FAM171B, ENSG00000227227, CALCRL,
WDR75, ENSG00000288866, SLC40A1, ASNSD1, ASDURF, ENSG00000286165, OSGEPL1, OSGEPL1-AS1, PMS1, ORMDL1, AKAP19, GLS, MYO1B, MYO1B-AS1, ENSG00000213946, ENSG00000226242, SLC39A10, STK17B, COQ10B, MOB4, SATB2-AS1, KCTD18, ENSG00000244301, ENSG00000284084, ENSG00000290905,
ENSG00000237166, ENSG00000291279, BICD1P1, CLK1, NIF3L1, PPIL3, ORC2, ENSG00000183308, NDUFB3, HYCC2, CFLAR-AS1, AC064836.3, ENSG00000289490, ICA1L, AC080075.1, RNU6-474P, PARD3B, PPIAP68, SNORD51, ENSG00000277502, snoZ196, FAM237A, FASTKD2, MDH1B, AC008269.1,
KLF7, MIR7845, ENSG00000229647, ENSG00000223725, FZD5, AC083900.1, PLEKHM3, RPL9P14, CRYGC, IDH1-AS1, PIKFYVE, RPE, ACADL, CPS1, LANCL1, IKZF2, AC079610.1, ENSG00000289002, VWC2L, ATIC, FN1, ENSG00000230695, LOC102724849, ENSG00000237525, AC122136.1,
PECR, TMEM169, LOC107985984, AC098820.3, IGFBP2, ENSG00000287498, DIRC3, TNS1-AS1, CXCR2, CATIP, CATIP-AS1, ENSG00000288819, VIL1, RNF25, STK36, TTLL4, CYP27A1, MIR3131, ZFAND2B, ABCB6, ANKZF1, ATG9A, TUBA4A, TUBA4B, DNAJB2,
PTPRN, RESP18, SPEGNB, INHA, OBSL1, STK11IP, SLC4A3, LOC124908064, EPHA4, FARSB, MOGAT1, ACSL3, SCG2, MRPL44, DOCK10, ENSG00000289265, IRS1, AC010735.2, RHBDD1, ENSG00000290086, MFF, MFF-DT, SCYGR3, SCYGR5, SLC19A3,
RNA5SP121, CCL20, DNER, TRIP12, FBXO36, ITM2C, ENSG00000230385, C2orf72, ARMC9, MIR4777, NUCLEOLIN, ENSG00000289018, PTMA, COPS7B, DIS3L2, ALPP, ALPG, EIF4E2, TIGD1, MIR5001, GIGYF2, NGEF, LOC101928881, INPP5D, ATG16L1,
SAG, DGKD, AC013726.1, UGT1A11P, UGT1A6, UGT1A3, UGT1A1, AGAP1-IT1, AGAP1, AC093915.1, ACKR3, COPS8, COPS8-DT, AC112721.2, PRLH, LRRFIP1, RAMP1, ENSG00000288857, UBE2F-SCLY, SCLY, ESPNL, HDAC4, HDAC4-AS1, LOC124908011, LINC02991,
NDUFA10, OR6B3, OTOS, AC124861.1, MIR149, AGXT, MAB21L4, UICLM, TANAR, AC093585.1, MTERF4, ENSG00000289253, HDLBP, SEPTIN2, FARP2, ATG4B, THAP4, DTYMK, ING5, NEU4, PDCD1, ENSG00000233806, C20orf96, ZCCHC3, SOX12,
TRIB3, TBC1D20, CSNK2A1, SRXN1, SLC52A3, RAD21L1, SDCBP2-AS1, FKBP1A, ENSG00000274322, MIR6869, NSFL1C, SIRPB2, SIRPB1, ENSG00000260861, SIRPG-AS1, SIRPA, AL117335.1, SNRPB, EBF4, CPXM1, ENSG00000241690, C20orf141, OXT, UBOX5-AS1, LZTS3,
ENSG00000289183, DDRGK1, SPEF1, LINC01730, AP5S1, MAVS, RNF24, SMOX, ADRA1D, RASSF2, SLC23A2, TMEM230, LINC00654, ENSG00000225640, GPCPD1, TRMT6, MCM8, ENSG00000286235, CRLS1, FERMT1, HSPBAP1P1, LAMP5-AS1, ANKEF1, SNAP25, SNAP25-AS1,
RPL23AP6, SLX4IP, AL050403.2, AL158042.1, ENSG00000230990, AL161938.1, ESF1, NDUFAF5, SEL1L2, MACROD2, FLRT3, RRBP1, AL035045.1, ENSG00000218902, KAT14, DZANK1, POLR3F, RBBP9, SEC23B, SMIM26, ENSG00000284776, DTD1, LINC00652, LCDR, RIN2,
AL121761.1, NAA20, CFAP61, CRNKL1, RALGAPA2, KIZ, RNA5SP477, RPS15AP1, XRN2, AL117332.1, LOC284788, LOC105372564, LINC00261, FOXA2, ENSG00000230492, THBD, ENSG00000279447, CD93, ENSG00000279164, RNA5SP478, LINC03125, GZF1, NAPB, CST13P, LOC124904965,
ENSG00000286117, CST5, ENSG00000236168, CST7, APMAP, AL035661.2, LOC284798, ENTPD6, ENSG00000279322, ABHD12, ENSG00000236542, AL078587.1, AL078587.2, LOC107985433, RNA5SP528, HM13, MCTS2, HM13-IT1, RNU6-384P, AL110115.2, ID1, ENSG00000289875, COX4I2, BCL2L1, DUSP15,
RNA5SP481, HCK, RNA5SP482, TM9SF4, KIF3B, ENSG00000287850, ASXL1, NOL4L, ENSG00000286311, C20orf203, BPIFB4, RPL12P3, SNTA1, ACTL10, NECAB3, AL121906.1, PXMP4, CHMP4B, RALY, RALY-AS1, XPOTP1, AHCY, CDC42P1, ENSG00000231034, TP53INP2,
NCOA6, ACSS2, EDEM2, AL356652.1, ENSG00000279253, ENSG00000235214, SACK1C, ENSG00000230155, ENSG00000290934, ERGIC3, RBM39, ENSG00000289872, LOC124904972, AL035420.1, AL035420.3, ENSG00000232406, AAR2, TGIF2, DLGAP4-AS1, RAB5IF, ENSG00000289373, NDRG3, TLDC2, RBL1, AL136172.1,
SRC, BLCAP, CTNNBL1, TTI1, RPRD1B, TGM2, BPI, LBP, SNHG17, ARHGAP40, ACTR5, PPP1R16B, SACK1D, LPIN3, CHD6, ENSG00000277611, ENSG00000215467, MYBL2, JPH2, FITM2, HNF4A-AS1, ENSG00000168746, PKIG, ADA, CCN5,
YWHAB, AL008725.1, STK4, STK4-DT, ENSG00000283142, LOC101929863, SLPI, SYS1, SYS1-DBNDD2, UBE2C, TNNC2, ACOT8, ZSWIM3, ZSWIM1, CTSA, NEURL2, ZNF335, MMP9, SLC12A5, SLC12A5-AS1, CD40, SLC35H1, LOC124904917, ZNF334, OCSTAMP,
SLC13A3, AL133520.1, AL031666.3, ZMYND8, ENSG00000289848, ENSG00000289895, RNU6-563P, NCOA3, SULF2, AL357558.3, LINC01523, LINC00494, ARFGEF2, STAU1, DDX27, ZNFX1, ZFAS1, SNORD12C, ENSG00000274760, ENSG00000277830, KCNB1, B4GALT5, RNU6-919P, SNAI1, PEDS1-UBE2V1,
PEDS1, AL161937.1, LINC01275, LINC01273, PELATON, PTPN1, ENSG00000231302, RIPOR3, RIPOR3-AS1, PARD6B, DPM1, MOCS3, AL050404.1, NFATC2, ATP9A, ZFP64, ENSG00000231703, ENSG00000197670, ZNF217, BCAS1, CYP24A1, AURKA, CSTF1, RAE1, RBM38,
ENSG00000218018, ENSG00000124097, PCK1, ENSG00000270411, RAB22A, ENSG00000291067, STX16, STX16-NPEPL1, ENSG00000215440, GNAS, CTSZ, ATP5F1E, ENSG00000289837, PRELID3B, ENSG00000176659, MIR3195, PSMA7, MTG2, ENSG00000289537, HRH3, LAMA5-AS1, CABLES2, ENSG00000275437, GATA5, ENSG00000273812,
ENSG00000289634, SLCO4A1, AL357033.1, AL357033.3, LINC00659, OGFR, OGFR-AS1, TCFL5, AL117379.1, AL096828.6, BIRC7, NKAIN4, ARFGAP1, FNDC11, HELZ2, GMEB2, MHENCR, TNFRSF6B, AL121845.4, ENSG00000273047, SLC2A4RG, TPD52L2, ENSG00000268858, MIR647, MIR1914,
ZNF512B, SAMD10, PRPF6, C20orf204, TCEA2, AL355803.1, MYT1, LOC102724023, LOC105377134, NRIP1, AJ009632.2, USP25, LINC01549, ENSG00000226580, CXADR, CHODL, TUBAP1, MIR155HG, MRPL39, AP001442.1, APP, AP001439.1, HEMK2, LTN1, RWDD2B,
CCT8, MAP3K7CL, AF124730.1, LINC00189, ENSG00000156273, ENSG00000232118, GRIK1-AS3, SOD1, ENSG00000234509, LOC124900469, SCAF4, MIS18A, MRAP-AS1, CFAP298, CFAP298-TCP10L, SYNJ1, PAXBP1-AS1, EPCIP, OLIG1, AP000282.1, AP000290.1, IFNAR2, IFNAR2-IL10RB, ENSG00000223799, IL10RB,
ENSG00000289939, IFNGR2, GART, SON, ATP5PO, ENSG00000249209, LOC124905013, SLC5A3, MRPS6, ENSG00000272657, LINC01426, ENSG00000159216, LINC01436, RNU6-992P, CBR3, MORC3, AP000692.2, CLDN14, RNU6-696P, PIGP, AP001432.1, KCNJ15, LOC101928398, ENSG00000235888, ENSG00000288266,
PSMG1, BRWD1, ENSG00000255568, HMGN1, GET1, LCA5L, SH3BGR, MIR6508, FAM3B, MX1, ENSG00000227702, LINC00112, LINC00479, PRDM15, C2CD2, ZBTB21, ZNF295-AS1, UMODL1, UMODL1-AS1, TFF3, TFF1, PDE9A, AP001628.2, CSTB, TMEM97P1,
AATBC, AGPAT3, ENSG00000288593, GATD3, AP001056.1, LOC105372832, DNMT3L, PFKL, CFAP410, AP001062.2, TRPM2, LRRC3, LRRC3-DT, ENSG00000274225, ENSG00000289857, ENSG00000182912, ENSG00000236519, SUMO3, PTTG1IP, ENSG00000289009, ITGB2, ITGB2-AS1, AL844908.2, AL844908.1, ADARB1,
SSR4P1, ENSG00000288842, BX322557.1, COL18A1-AS2, COL18A1, MIR6815, SLC19A1, ENSG00000288885, COL6A1, SPATC1L, ENSG00000228404, LSS, MCM3AP-AS1, AP001469.3, DIP2A, ENSG00000289421, IL17RA, TMEM121B, ADA2, SLC25A18, ATP6V1E1, MIR3198-1, BID, LINC00528, MICAL3,
LINC01634, TUBA8, AC004471.1, ESS2, SLC25A1, CLTCL1, ENSG00000287146, HIRA, UFD1, CDC45, GP1BB, RTL10, COMT, MIR4761, TANGO2, DGCR8, TRMT2A, RANBP1, ZDHHC8, LINC00896, AC007731.5, ENSG00000290950, RN7SL812P, KLHL22, AC007731.3,
SERPIND1, AIFM3, ENSG00000285314, P2RX6, ENSG00000284130, ENSG00000169662, HIC2, TMEM191C, YDJC, CCDC116, SDF2L1, ENSG00000284630, YPEL1, IGLV4-69, IGLVV-66, ENSG00000253242, ENSG00000253823, ENSG00000275361, IGLV6-57, IGLV10-54, IGLV7-43, IGLVI-42, ENSG00000253889, IGLV5-37, ZNF280A,
ENSG00000275772, IGLV3-9, ENSG00000289120, IGLV2-8, MIR650, IGLV3-7, IGLJ5, GNAZ, LOC124905170, RSPH14, RAB36, BCR, BCRP8, ENSG00000234928, ENSG00000227755, LOC124900476, ENSG00000224277, GUSBP11, ENSG00000290440, ZNF70, SLC2A11, AP000350.5, ENSG00000251357, SUSD2, GGT5,
ENSG00000225098, SPECC1L, ENSG00000215464, SPECC1L-ADORA2A, ADORA2A, UPB1, ADORA2A-AS1, AP000355.1, BCRP3, ENSG00000284233, ENSG00000237601, KIAA1671, CRYBB2P1, GRK3, GRK3-AS1, ASPHD2, HPS4, SRRD, TPST2, Z99774.1, MIATNB, ENSG00000275942, ENSG00000276991, TTC28-AS1, MIR3199-1,
ENSG00000277460, MIR3199-2, HSCB, CHEK2, CCDC117, XBP1, Z93930.2, ZNRF3-AS1, NEFH, AC000035.1, AC005529.1, NIPSNAP1, AC004882.3, ASCC2, MTMR3, LIF, LIF-AS2, OSM, ENSG00000289888, ENSG00000279699, TBC1D10A, SEC14L2, ENSG00000249590, RNU6-564P, AC004832.4,
AC004832.5, MTFP1, LOC105372990, SEC14L4, SEC14L6, ENSG00000225774, GAL3ST1, PES1, OSBP2, MORC2-AS1, MORC2, TUG1, RN7SL633P, SMTN, SELENOM, INPP5J, RNF185, MIR3928, RNU6-1128P, PATZ1, ENSG00000213888, DRG1, PISD, PRR14L, DEPDC5,
ENSG00000285404, ENSG00000230866, RTCB, ENSG00000236054, RNA5SP497, Z73495.1, SYN3, ENSG00000232073, LARGE1, LINC01399, TOM1, AL008635.1, Z82244.1, MCM5, APOL6, AL049748.1, APOL1, MYH9-DT, TXN2, NCF4, CSF2RB, TMPRSS6, SSTR3, MFNG, CARD10,
AL022315.1, PDXP-DT, PDXP, LGALS1, ENSG00000100101, NOL12, MICALL1, POLR2F, C22orf23, PICK1, BAIAP2L2, PLA2G6, MAFF, TMEM184B, TPTEP2-CSNK1E, ENSG00000228620, ENSG00000286144, KCNJ4, KDELR3, DMC1, CBY1, FAM227A, JOSD1, GTPBP1, AL021707.3,
AL021707.5, SUN2, DNAL4, ENSG00000225720, LOC101927202, APOBEC3H, CBX7, PDGFB, LOC124905119, SYNGR1, ATF4, GRAP2, TNRC6B, ENSG00000261202, ADSL, ENSG00000284431, ENSG00000229999, ENSG00000272834, MRTFA, RPL4P6, MCHR1, SLC25A17, ST13, XPNPEP3, RBX1,
EP300-AS1, ENSG00000235513, RANGAP1, ZC3H7B, CSDC2, LOC105373044, DESI1, XRCC6, SNU13, C22orf46P, NAGA, Z99716.2, SMDT1, NDUFA6, NDUFA6-DT, AL021878.2, CYP2D6, NFAM1, LOC101927344, ATP5MGL, ARFGAP3, MCAT, LINC01639, PNPLA3, PARVB,
PARVG, PRR5, PRR5-ARHGAP8, NUP50, NUP50-DT, AL008718.3, AL008718.2, UPK3A, SIRAL2, SMC1B, RIBC2, FBLN1, ATXN10, LOC730668, ENSG00000231711, PPARA, CDPF1, ENSG00000289858, TTC38, GTSE1, GTSE1-DT, ENSG00000230634, GRAMD4, CERK, TBC1D22A,
TRCR1, TAFA5, ZBED4, BX539320.1, MIR6821, MOV10L1, TRABD, AL022328.3, SELENOO, TRABD-AS1, TUBGCP6, HDAC10, MAPK11, CR559946.1, DENND6B, NCAPH2, LMF2, KLHDC7B-DT, ENSG00000289947, CHKB, CHKB-DT, MAPK8IP2, ENSG00000251322, RNU6-409P, RPL23AP82,
RABL2B, ENSG00000144455, ENSG00000275981, EGOT, ITPR1, BHLHE40, LOC105376944, LMCD1, ENSG00000227110, SSUH2, RAD18, SRGAP3-AS2, SETD5, MTMR14, BRPF1, CAMK1, TTLL3, RPUSD3, CIDEC, JAGN1, IL17RE, CRELD1, EMC3, ENSG00000291224, VHL,
IRAK2, TATDN2, ENSG00000289763, LINC00852, GHRLOS, GHRL, ATP2B2, LOC102723663, VGLL4, PPARG, ENSG00000225026, MKRN2, RAF1, CRIP1P1, NUP210, ENSG00000238138, ENSG00000223398, HDAC11, HDAC11-AS1, AC093496.1, SLC6A6, NR2C2, FGD5-AS1, MRPS25, RPS24P10,
CAPN7, COL6A4P1, EAF1, METTL6, ENSG00000249786, COLQ, AC090948.2, RFTN1, LINC00690, AC091493.1, PLCL2, SATB1, RAB5A, EFHB, KAT2B, MIR3135A, SGO1, ENSG00000231304, NR1D2, THRB, ENSG00000228791, ENSG00000265028, ENSG00000272554, RARB, TOP2B,
MIR4442, SLC4A7, ENSG00000271943, KLHL25P1, H3P11, CMTM7, DYNC1LI1, ENSG00000237676, GLB1, TMPPE, CRTAP, FBXL2, LOC124909362, PDCD6IP, PDCD6IP-DT, LINC01811, STAC, RNU6-1301P, ENSG00000224080, AC097359.3, OXSR1, XYLB, WDR48, SCN11A, ENSG00000284669,
CSRNP1, AC092053.2, AC092053.6, CX3CR1, SLC25A38, AC104850.2, RPSA, ENSG00000252409, TRAK1, NKTR, ENSG00000230084, CCDC13-AS1, CCDC13, HIGD1A, ENSG00000280571, CYP8B1, GASK1A, KIAA1143, KIF15, ZDHHC3, EXOSC7, ENSG00000252410, TMEM158, LARS2, SACM1L,
ENSG00000230530, CCR1, CCRL2, CCR5AS, RTP3, CRIPTO, LRRC2, SNORD13P3, ELP6, SMARCC1, MAP4, CDC25A, CAMP, ENSG00000164053, AC134772.1, TREX1, MIR6823, UCN2, UQCRC1, CELSR3, ENSG00000228350, PRKAR2A, PRKAR2A-AS1, SLC25A20, ARIH2,
ARIH2OS, NDUFAF3, DALRD3, QRICH1, ENSG00000290315, QARS1, LAMB2, CCDC71, KLHDC8B, CIMIP7, AMT, DAG1, BSN, BSN-DT, ENSG00000259970, ENSG00000244730, CDHR4, INKA1, MIR5193, MON1A, RBM6, IFRD2, HYAL3, NAA80, HYAL1,
RASSF1, ENSG00000235058, AC096920.1, CISH, RBM15B, DCAF1, RAD54L2, PARP3, PCBP4, DUSP7, POC1A, AC097637.3, TLR9, ENSG00000173366, TWF2-DT, TWF2, WDR82, GLYCTK, STAB1, UQCC5, SPCS1, ITIH1, ITIH3, SFMBT1, ENSG00000280417,
RFT1, PRKCD, AC097015.1, DCP1A, SELENOK, ENSG00000289063, CCDC66, ARHGEF3, IL17RD, DNAH12, ENSG00000174840, AC092418.2, ARF4, DENND6A, DENND6A-DT, FLNB, DNASE1L3, ABHD6, PXK, PDHB, ACOX2, FAM3D, FHIT, CADPS, SCAANT1,
LINC00994, ENSG00000239926, MAGI1, SLC25A26, LOC105377144, KBTBD8, AC020655.1, AC114401.1, SUCLG2, SUCLG2-DT, TAFA4, EOGT, ENSG00000244513, TMF1, FRMD4B, MIR1284, LINC00877, LINC00870, AC112219.2, AC134508.1, MTCO3P47, SHQ1, GXYLT2, PPP4R2, PDZRN3-AS1,
FAM86DP, LINC02018, ENSG00000241622, MIR3923, ENSG00000243694, LINC02008, CADM2, CHMP2B, CGGBP1, C3orf38, RIOX2, CLDND1, CLDND1-AS1, DCBLD2, AC091212.1, ENSG00000184220, TBC1D23, AC129803.1, ADGRG7, ZBTB11, ZBTB11-AS1, NXPE3, RDUR, ENSG00000241754, ALCAM,
ENSG00000242759, DUBR, LINC01990, CD47, LINC01215, IFT57, NECTIN3, PLCXD2, ENSG00000240766, PHLDB2, C3orf52, GCSAM, TBILA, CD200R1, RMP64, NEPRO-AS1, BOC, SPICE1, ENSG00000285943, GRAMD1C, ZDHHC23, AC128687.2, QTRT2, CCDC191, DRD3,
AC026341.1, ENSG00000288896, LOC124909412, ARHGAP31, ARHGAP31-AS1, GSK3B, GSK3B-DT, ENSG00000282950, RABL3, GTF2E1, STXBP5L, AC072026.2, POLQ, GOLGB1, ENSG00000288868, FAM162A, MIX23, KPNA1, LOC107984000, PARP9, DTX3L, PARP14, HSPBAP1, PDIA5, SEC22A,
HACD2, ENSG00000239523, MYLK, KALRN, AC022336.2, UMPS, ENSG00000288713, ENSG00000244286, RNU6-230P, SLC12A8, ZNF148, ENSG00000289324, RNU6-232P, OSBPL11, LOC105374312, ENSG00000284660, FAM86JP, LINC02614, AC092903.2, SLC41A3, LOC124909425, ALDH1L1, ALDH1L1-AS2, LOC105374088, AC063919.1,
UROC1, CHST13, CHCHD6, ENSG00000280053, PLXNA1, ENSG00000289641, ENSG00000290035, MIR6825, MCM2, ABTB1, RUVBL1, EEFSEC, GATA2, LOC124900558, RAB7A, ENSG00000244065, ENSG00000290241, ACAD9, ACAD9-DT, CFAP92, AC108673.2, ISY1, ISY1-RAB43, ENSG00000288996, CNBP,
LOC105374101, COPG1, MBD4, IFT122, PLXND1, CARMIL2P1, TMCC1, TMCC1-DT, LINC02014, FAM86HP, ENPP7P3, AC097105.1, NUDT16, NUDT16-DT, MRPL3, LOC105374114, BCL2L12P1, ACP3, ENSG00000201827, RNU6-678P, SLCO2A1, ENSG00000243832, ENSG00000240006, ANAPC13, CEP63,
ENSG00000288700, MSL2, PCCB, DZIP1L, ENSG00000286396, DBR1, NME9, MRAS, ESYT3, CEP70, FAIM, PIK3CB, COPB2, COPB2-DT, SLC25A36, SPSB4, AC117383.1, ZBTB38, RASA2, RNF7, ENSG00000285558, GK5, ENSG00000242390, PLS1, PAQR9,
U2SURP, U2SURP-AS1, CHST2, PLOD2, PLSCR4, PLSCR5, HLTF, HLTF-AS1, HPS3, ENSG00000240216, TM4SF1-AS1, TM4SF4, EEF1A1P45, WWTR1, WWTR1-AS1, COMMD2, RNF13, ENSG00000289524, TSC22D2, SERP1, SELENOT, ERICH6, ERICH6-AS1, ENSG00000244265, GPR171,
MBNL1, MBNL1-AS1, LOC102724289, ENSG00000290079, LINC01487, PLCH1, GMPS, ENSG00000227709, SSR3, TIPARP, LINC00886, LEKR1, LINC00880, AC104411.1, RNA5SP146, PTX3, RN7SKP46, MLF1, MLF1-DT, LXN, AC092943.2, SCHIP1, IL12A, IFT80, KPNA4,
KRT8P12, LINC02067, ENSG00000243044, LINC01322, PDCD10, SERPINI1, RPL21P43, TERC, Telomerase-vert, ACTRT3, AC078802.1, SEC62, FHL1P1, GPR160, PRKCI, RPL22L1, EIF5A2, AC061708.1, TNIK, ENSG00000279673, ENSG00000287899, TNFSF10, LINC02068, RNU6-547P, LOC124900562,
LINC02015, PIK3CA, PIK3CA-DT, KCNMB3, ENSG00000240429, ZNF639, MFN1, NDUFB5, MRPL47, ENSG00000288698, DNAJC19, SOX2-OT, ATP11B, ENSG00000240063, DCUN1D1, LAMP3, B3GNT5, SNHG33, KLHL6, PARL, RPSAP31, ENSG00000283765, ABCC5, AP2M1, MIR1224,
PSMD2, THPO, ENSG00000289500, MAGEF1, LOC107986163, VPS8, EHHADH, MIR5588, MAP3K13, TMEM41A, TMEM41A-DT, IGF2BP2-AS1, MIR548AQ, TRA2B, NMRAL2P, DGKG, DNAJB11, TBCCD1, AHSG, HRG, KNG1, ENSG00000226652, RNU6-1105P, GPS2P2, RFC4,
LINC02043, MCF2L2P1, ENSG00000289971, ADIPOQ, ST6GAL1, RPL39L, SST, BCL6, BCL6-AS1, ENSG00000289331, ENSG00000290021, AC092941.2, AC022498.1, LPP-AS2, ENSG00000223986, ENSG00000229155, ENSG00000225742, CPN2, ENSG00000271483, ATP13A3, ENSG00000232873, ENSG00000231770, TMEM44, ENSG00000229334, LSG1,
FAM151AP1, XXYLT1-AS1, RNU6-25P, ACAP2, PPP1R2, AC069213.1, LOC107984010, AC124944.3, ENSG00000224614, ENSG00000290762, LINC00885, ENSG00000289219, ZDHHC19, PCYT1A, DYNLT2B, TM4SF19-AS1, ENSG00000272741, TM4SF19, ENSG00000273331, ZDHHC1P1, UBXN7, UBXN7-AS1, AC092933.2, ENSG00000232065, NRROS,
ENSG00000288990, PAK2, NCBP2-AS1, NCBP2, NCBP2AS2, PIGZ, MELTF, LOC105374308, AC128709.3, LRCH3, LMLN, RNU6-621P, RNU6-821P, SLC49A3, PCGF3, PCGF3-AS2, PCGF3-AS1, ENSG00000289983, CPLX1, AC139887.3, TMEM175, GAK, IDUA, SLC26A1, FGFRL1,
ENSG00000273179, AL136360.2, MXD4, FAM193A, ADD1, ENSG00000249673, HTT-AS, RGS12, HGFAC, DOK7, LRPAP1, ENSG00000270090, ENSG00000216560, ADRA2C, FAM86EP, ENSG00000253917, LYAR, ZBTB49, MSX1, JAKMIP1, C4orf50, JAKMIP1-DT, WFS1, MRFAP1L2, LINC02482,
TBC1D14, ENSG00000245468, MIR4274, MIR95, SH3TC1, LINC02517, GPR78, FAM86MP, AC105916.1, SLC2A9-AS1, SLC2A9, CLNK, ENSG00000249334, RAB28, BOD1L1, MIR5091, CC2D2A, ZBED11, ENSG00000288606, CD38, ENSG00000286280, TAPT1, TAPT1-AS1, CLRN2, ENSG00000283219,
LCORL, ADGRA3, ENSG00000251516, AC093607.1, PPARGC1A, DHX15, ATP5MGP3, CCDC149, SEPSECS, ENSG00000281501, ANAPC4, RBPJ, ENSG00000248340, ENSG00000288940, PGCKA1, RELL1, PGM2, TBC1D1, PSME2P4, AC098680.2, ENSG00000248227, ENSG00000280015, LINC01258, RNA5SP158, TLR10,
TLR1, FAM114A1, MIR574, RFC1, KLB, RNU7-11P, SMIM14, SMIM14-DT, N4BP2, ENSG00000205794, LINC02265, RBM47, APBB2, TMEM33, ENSG00000249771, SLC30A9, ATP8A1, ENSG00000260519, COMMD8, LOC107986277, ATP10D, ENSG00000286294, NFXL1, SLAIN2, LRRC66,
USP46, USP46-DT, SNORA26, AC104066.4, LOC100506444, ENSG00000250815, AC110792.2, CHIC2, SRD5A3, ENSG00000288695, TMEM165, SRD5A3-AS1, CLOCK, ENSG00000272969, EXOC1, EXOC1-AS1, CRACD, AASDH, ENSG00000269921, REST, POLR2B, IGFBP7, AC111197.1, LOC105377261, CENPC,
LOC100422188, YTHDC1, UGT2B10, ENSG00000248547, UGT2A3, ENSG00000251685, LOC642474, UGT2B11-AS1, UGT2B11, ENSG00000249763, LOC100422022, ENSG00000250612, ENSG00000215110, ENSG00000249956, UGT2B4, UGT2A3P7, SULT1B1, SULT1E1, MOB1B-AS1, ANKRD17, ANKRD17-DT, RASSF6, PPBPP2, CXCL2, ENSG00000289241,
PARM1, RCHY1, THAP6, NAAA, NUP54, ENSG00000286074, FAM47E, FAM47E-STBD1, STBD1, ENSG00000289515, ENSG00000270244, SOWAHB, RPL7P17, CCNG2, CXCL13, MRPL1, FRAS1, AC112253.1, ENSG00000239793, BMP2K, BMP2K-DT, KPNA2P1, CFAP299, PRKG2-AS1, RASGEF1B,
ENSG00000284516, HNRNPD, ENSG00000272677, ENOPH1, HNRNPDL, SCD5, THAP9, THAP9-AS1, RNU6-615P, HPSE, GPAT3, WDFY3, WDFY3-AS2, ARHGAP24, C4orf36, ENSG00000284968, LOC100419572, RN7SL681P, NUDT9, SPP1, PKD2, AC131944.1, ENSG00000289034, ABCG2, RPL31P24,
PPM1K, PPM1K-DT, HERC5, HERC3, ENSG00000276003, FAM13A, LOC105377329, RAP1GDS1, ENSG00000214559, ENSG00000289532, TSPAN5, ENSG00000260641, EIF4E, AC019131.1, AC019131.2, ADH4, ADH6, ADH1C, MTTP, LAMTOR3, DNAJB14, H2AZ1, ENSG00000245322, PPP3CA-DT, BANK1,
SLC39A8, ENSG00000248161, ENSG00000246560, SLC9B2, CENPE, AC004069.1, TET2, PPA2, GSTCD, INTS12, AIMP1, TBCK, PAPSS1, CYP2U1, CYP2U1-AS1, HADH, RPL34, RPL34-DT, ETNPPL, MCUB, PLA2G12A, CFI, ENSG00000285330, GAR1, GAR1-DT,
ELOVL6, ENSG00000251312, ENSG00000288685, NEUROG2, NEUROG2-AS1, ZGRF1, LARP7, ANK2, TRAM1L1, SNHG8, SNORA24, METTL14, METTL14-DT, SEC24D, BLTP1, BBS12, ENSG00000224786, AFG2A, NUDT6, LOC124900774, ENSG00000251526, LINC01091, FAT4, INTU, HSPA4L,
MFSD8, ABHD18, LOC101927259, AC078850.2, JADE1, LINC02377, RNU6-506P, NDUFC1, NAA15, ENSG00000145391, ENSG00000201533, ENSG00000290022, MAML3, SCOC, CLGN, ENSG00000249661, TBC1D9-AS1, TBC1D9, ENSG00000273472, USP38, USP38-DT, ENSG00000245112, GUSBP5, ANAPC10, ABCE1,
ENSG00000285713, OTUD4, ENSG00000240992, ENSG00000151611, ZNF827, AC097372.1, TMEM184C, ENSG00000251298, PRMT9, RPS3A, SH3D19, FHIP1A, FHIP1A-DT, FBXW7, MIR4453HG, MIR4453, TMEM154, ARFIP1, TIGD4, FHDC1, ENSG00000287642, AC093599.1, MND1, TLR2P1, AC106865.2,
DCHS2, FGA, FGG, CTSO, PDGFC, ENSG00000250622, GRIA2, GASK1B-AS1, GASK1B, PPID, FNIP2, PSME2P3, TMEM192, MSMO1, CPE, RNY4P17, CBR4, ENSG00000251445, ENSG00000251171, SH3RF1, NEK1, CLCN3, LINC02275, ENSG00000198948, AADAT,
GALNT7, HMGB2, ENSG00000288728, SAP30, SAP30-DT, FBXO8, CEP44, HPGD, ENSG00000251584, NEIL3, AGA, DCTD, AC019193.2, WWC2-AS1, STOX2, LINC02363, ENSG00000249096, IRF2-DT, AC099343.4, ENSG00000271538, ENSG00000254233, CENPU, MIR3945HG, MIR3945, MIR4455,
AC093824.2, SLC25A4, LRP2BP, ANKRD37, UFSP2, CFAP96, PDLIM3, TLR3, F11, ENSG00000249539, ENSG00000249378, ENSG00000289879, FRG1, FRG1-DT, EXOC3, ENSG00000221990, SLC9A3-OT1, AC116351.2, TERLR1, TERT, CLPTM1L, ENSG00000286388, ENSG00000271119, ENSG00000291055, ENSG00000188002,
SDHAP3, LOC107986400, LOC105374629, ADAMTS16, ADAMTS16-DT, MED10, ENSG00000287031, TENT4A, LINC02236, LINC02226, MIR4458HG, AC091965.1, LOC100419318, CCT5, ATPSCKMT, CMBL, MARCHF6, MARCHF6-DT, ENSG00000280017, ANKRD33B, DAP, DAP-DT, OTULINL, OTULIN, OTULIN-DT,
ENSG00000286970, MIR4637, ENSG00000272057, ENSG00000250247, MARCHF11, MYO10, LINC02217, LINC02218, ENSG00000248693, GUSBP1, PURPL, ENSG00000289601, C5orf22, DROSHA, GOLPH3, ENSG00000272086, RNU6-1079P, ZFR, TMEM183AP2, NPR3, AC034232.2, RXFP3, LOC124900957, ENSG00000290548, RAI14,
TTC23L, TTC23L-AS1, RAD1, BRIX1, DNAJC21, SLC1A3, CPLANE1, CPLANE1-AS1, NUP155, ENSG00000248461, EGFLAM, EGFLAM-AS2, EGFLAM-AS5, LIFR, LIFR-AS1, MIR3650, AIG1P1, RICTOR, ENSG00000289196, FYB1, DAB2, ENSG00000289699, PTGER4, ENSG00000289540, PRKAA1,
ENSG00000288911, RPL37, C6, SELENOP, ENSG00000251131, ANXA2R, ZBTB35, ENSG00000278487, HMGCS1, ENSG00000188850, TMEM267, AC114956.3, C5orf34, AC114956.1, NNT, ENSG00000248092, MRPS30, MRPS30-DT, PELO, ITGA1, NDUFS4, GZMA, MIR449C, MCIDAS, ENSG00000279883,
SLC38A9, AC008914.1, ANKRD55-AS1, IL6ST, IL6ST-DT, ANKRD55, MIER3, ENSG00000250961, LOC101928505, PLK2, GAPT, RAB3C, PART1, ENSG00000273701, ENSG00000275634, ERCC8, NDUFAF2, SMIM15, ENSG00000251279, IPO11, RPS2P23, ADAMTS6, ERBIN, MAST4, ENSG00000229666,
CD180, TILRLS, AC024581.1, ENSG00000248884, AC093523.1, SLC30A5, CCNB1, AC010273.2, CENPH, ENSG00000280187, KGD4, CDK7, CCDC125, GTF2H2C, MCCC2, ENSG00000244061, FCHO2, ENSG00000272081, TMEM171, LOC340090, ANKRA2, UTP15, ARHGEF28, ENC1, NSA2,
GFM2, FAM169A, ENSG00000289639, RPL27AP5, SUMO2P5, HMGCR, AC008897.2, ENSG00000242198, CERT1, POLK, ANKDD1B, POC5, IQGAP2, ENSG00000250574, ENSG00000289924, AGGF1, ENSG00000285000, ZBED3, ZBED3-AS1, PDE8B, AP3B1, SCAMP1, SCAMP1-AS1, LHFPL2, BHMT,
RNY3P1, JMY, HOMER1, LOC124901013, MTX3, ENSG00000251675, FAM151B, FAM151B-DT, ANKRD34B, RASGRF2, ENSG00000251450, CKMT2, AC026726.1, AC008885.2, XRCC4, TMEM167A, VCAN, COX7C, CCNH, ENSG00000285190, TMEM161B, TMEM161B-DT, ADGRV1, AC123595.1, AC123595.2,
CCT7P2, NR2F1, ARB2A, ARB2A-DT, SLF1, KIAA0825, AC025766.1, MCTP1, RHOBTB3, GGCTP1, AC008592.2, AC020900.1, AC009126.1, RIOK2, AC008883.3, RGMB, CHD1, LOC100289230, SLCO4C1, PAM, MACIR, NUDT12, ENSG00000271849, TSLP, RN7SKP57,
STARD4-AS1, NREP, EPB41L4A-DT, LINC02200, APC, SRP19, DCP2, MCC, TRIM36, PGGT1B, AC008494.3, TICAM2, ENSG00000249249, TMED7, TMED7-TICAM2, LOC124901048, ARL14EPL, SEMA6A, ENSG00000250678, DMXL1, ENSG00000249494, LOX, PPIC, ENSG00000249996, CSNK1G3,
ENSG00000288766, ENSG00000248752, ALDH7A1, SPMIP10, C5orf63, ENSG00000279446, AC011416.3, SLC12A2, SLC12A2-DT, ISOC1, ENSG00000251680, HINT1, LYRM7, ENSG00000290020, ACSL6, ENSG00000197536, ENSG00000283782, RAD50, IL13, RNA5SP192, LEAP2, ATP6V0E1P1, AFF4, ENSG00000288758, AC010307.3,
ENSG00000250244, C5orf15, TCF7, SKP1, CDKL3, UBE2B, ENSG00000273345, AC005355.1, LINC01843, JADE2, DDX46, TXNDC15, PITX1-AS1, ENSG00000164616, TGFBI, KLHL3, HNRNPA0, ENSG00000287067, AC106791.2, BRD8, KIF20A, KDM3B, ENSG00000289267, ETF1, ENSG00000289155,
CTNNA1, SNHG4, PAIP2, SLC23A1, MZB1, PROB1, DNAJC18, SMIM33, ENSG00000286403, CXXC5, AC008667.1, ENSG00000254363, PFDN1, AC008438.2, ANKHD1, ANKHD1-DT, ANKHD1-EIF4EBP3, SRA1, RPL36P11, CD14, WDR55, HARS2, HARS1, VTRNA1-2, VTRNA1-3,
PCDHA11, AC005609.4, ENSG00000288892, PCDHGB1, AC005618.3, DIAPH1, HDAC3, ARAP3, ENSG00000289478, PCDH1, DELE1, AC005740.4, PCDH12, NDFIP1, NR3C1, ENSG00000249881, MIR5197, HMHB1, YIPF5, KCTD16, PRELID2, RPL35AP17, ENSG00000239602, TCERG1, SPINK9,
FBXO38, SH3TC2, MIR584, SH3TC2-DT, GRPEL2, ENSG00000285736, ENSG00000249669, ENSG00000275871, MIR143, MIR145, AC022100.1, MIR378A, SLC26A2, HMGXB3, TIGD6, ARSI, TCOF1, CD74, ENSG00000286331, RPS14, ENSG00000254333, ENSG00000253852, SYNPO, SMIM3, RN7SKP232,
AC011374.2, G3BP1, LOC100652758, GALNT10, RN7SL655P, SAP30L, RPL21P57, MIR378H, FAXDC2, CNOT8, GEMIN5, HAVCR1, MED7, SOX30, C5orf52, THG1L, AC025437.5, AC025437.3, AC091979.2, UBLCP1, ENSG00000288764, IL12B, ENSG00000249738, TTC1, PWWP2A

Transcription factor: RARA (retinoic acid receptor alpha)
